GO term: PeBoW complex
Species: Arabidopsis thaliana
Database: Gene Ontology annotations
Description: A protein complex that is involved in coordinating ribosome biogenesis with cell cycle progression. In human, it is composed of Pes1, Bop1, and WDR12; in Saccharomyces the proteins are known as Nop7p, Erb1 and Ytm1 respectively.
Identifier: GO:0070545
Parent terms: is a nuclear protein-containing complex; part of nucleolus; part of 90S preribosome
Aspect: cellular component
Evidence codes: IBA biological aspect of ancestor

Genes annotated directly (2):
- AT5G14520 (pescadillo-like protein): part of, IBA
- AT2G40360 (Transducin/WD40 repeat-like superfamily protein): part of, IBA
